PMC6547541-13059 2019 1713 MOESM2 ESM.xlsx-Deg DN-Unnamed 29
Homo sapiens, Enrichr library Rummagene signatures

Study: PMC6547541
Set type: gene sets mined from supplementary tables of open-access papers
Resource: https://rummagene.com/

Labelled down (28):
RAF1, ZNF710, ZFHX3, SMARCD2, SMARCD1, JUN, NACC1, RFX5, PSMB10, ZBTB16, RBPJ, ZBTB7A, UBXN2A, KDM4A, TRIB1, PPRC1, PINK1, SHC1, IRF7, PIWIL2, PSMD3, SALL2, OTX1, PIM1, RPS2,
PRDM16, RPL39, NFKBIB
